Disease: Meier-Gorlin syndrome 6
Species: Homo sapiens
Database: Rat Genome Database disease ontology annotations
Description: A Meier-Gorlin syndrome that has material basis in heterozygous mutation in the GMNN gene on chromosome 6p22.
Identifier: DOID:0080517
Synonyms: GMNN-related condition; MGORS6
Parent terms: is a autosomal dominant disease; is a Meier-Gorlin syndrome
Evidence codes: IAGP association of genotype and phenotype

Genes annotated directly (1):
- GMNN (geminin DNA replication inhibitor): IAGP from OMIM; IAGP from ClinVar PMID:25741868; IAGP from ClinVar PMID:26637980; 1 more
